Organism: Rattus norvegicus
Source: Gene Ontology annotations
Aspect: biological process
Evidence codes: IEA electronic annotation; ISO sequence orthology

Genes annotated directly (3):
- Grin2b (glutamate ionotropic receptor NMDA type subunit 2B): involved in, IEA
- Grin2a (glutamate ionotropic receptor NMDA type subunit 2A): involved in, IEA
- Hoxb2 (homeobox B2): acts upstream of or within, ISO

Further genes annotated to more specific terms (29):
Kirrel3, Chrnb2, Grin3b, Fgf2, Cdk5r2, Hoxa1, Scrib, Fgfr3, Bcl2, Nfib, Atf2, Kcnc2, Foxp2, Phox2a, Kcne1, Arx, Cacna1a, Cdk5r1, Kcnc1, Aldh1a3, Pitx2, Ascl1, Nkx2-1, Phox2b, Large1,
Grin3a, Hoxb1, Slc4a7, Mecp2

GO term: neural nucleus development
The biological process whose specific outcome is the progression of a neural nucleus from its initial condition to its mature state. A neural nucleus is an anatomical structure consisting of a discrete aggregate of neuronal soma.
Identifier: GO:0048857
Parent terms: is a animal gross anatomical part developmental process
Child terms with annotated genes: locus ceruleus development (1); superior olivary nucleus development (2); trigeminal sensory nucleus development (6); trigeminal motor nucleus development (3); abducens nucleus development (1); hypoglossal nucleus development (1); cochlear nucleus development (3); vestibular nucleus development (3); facial nucleus development (3); caudate nucleus development (1); putamen development (1); globus pallidus development (4); substantia nigra development (2); subthalamic nucleus development (1); nucleus accumbens development (1); lateral geniculate nucleus development (1); retrotrapezoid nucleus development (1)
